# Alanine

Organism: Homo sapiens
Source: Harmonizome dataset MW Enzyme Metabolite Associations
Set type: metabolite
Association: protein-metabolite associations from low-throughput or high-throughput metabolomics studies
Measurement: association by data aggregation

Genes (9):
- AARS1 (alanyl-tRNA synthetase 1)
- AARS2 (alanyl-tRNA synthetase 2, mitochondrial)
- AGXT (alanine--glyoxylate aminotransferase)
- AGXT2 (alanine--glyoxylate aminotransferase 2)
- DPAGT1 (dolichyl-phosphate N-acetylglucosaminephosphotransferase 1)
- GPT2 (glutamic--pyruvic transaminase 2)
- KYNU (kynureninase)
- MOCOS (molybdenum cofactor sulfurase)
- SCLY (selenocysteine lyase)

Link: https://www.kegg.jp/entry/C00041
